Phenotype: muscle cell of abdominal 3 ventral oblique muscle 2
Species: Drosophila melanogaster
Database: FlyBase phenotype annotations (phenotypic class, or the anatomical structure affected)
Description: Any muscle cell (FBbt:00005074) that is part of some abdominal 3 ventral oblique muscle 2 (FBbt:00058563).
Identifier: FBbt:00000748
Synonyms: A3 VO2 cell
Parent terms: is a muscle cell of A1-7 ventral oblique muscle 2; is a abdominal 3 ventral oblique muscle cell; part of abdominal 3 ventral oblique muscle 2

Genes whose perturbation gives this phenotype (2):
- insc (inscuteable): insc<3> PMID:7615665
- rho (rhomboid): rho<5> PMID:8426233
